Organism: Homo sapiens
Source: miEAA, NPInter precursor

microRNAs (4):
- hsa-mir-150
- hsa-mir-216b
- hsa-mir-421
- hsa-mir-6766

microRNA set: MFSD8
